Organism: Homo sapiens
Source: Probes & Drugs

Targets (5):
- ALDH1A1 (aldehyde dehydrogenase 1 family member A1): biochemical pActivity 6.0
- L3MBTL1 (L3MBTL histone methyl-lysine binding protein 1): biochemical pActivity 5.5
- MAPK1 (mitogen-activated protein kinase 1): biochemical pActivity 4.5
- MAPT (microtubule associated protein tau): biochemical pActivity 4.7
- RAB9A (RAB9A, member RAS oncogene family): biochemical pActivity 5.45

Compound: WAY-302815
